Transcription factor: ZNF277 (zinc finger protein 277)
Species: Homo sapiens
Database: ChEA3 tissue library, brain
Content: genes co-expressed with the factor in samples of this tissue

Co-expressed genes (300):
C2orf92, MTND1P32, OR52N3P, DORIP1, GNPDA2, AC013268.3, ELK4, RP11-19G24.2, TAF12, CYSRT1, CCDC150, STAT5A, TAX1BP1, EOMES, PNPLA5, LBX2, AL138479.3, RBM44, MYO3A, NPFF, SKP2, CYCSP55, MCOLN3, NKTR, PRDX3P1,
DNTTIP2, ZNF493, NUPR2, CTD-2266L18.1, ZFAND6, RP11-462B18.1, PHLDA1, SMAP1, SLC5A1, ANKUB1, DHX29, TPTE2P2, TNNI1, UBE2Q2P1, DTD2, TUBGCP5, HERC5, BSND, ZNF723, SULT2A1, POLI, RP11-52B19.10, RSL24D1, OR1J1, TTBK2,
SCART1, ANKEF1, SMAD9, RMDN1, MARVELD3, INSM2, TMEM150B, ODR4, LRRC36, PLA2G10, FASTKD1, PDK3, PDE7A, TMEM131, NLRP11, AC145141.1, PMCHL2, AKNAD1, OTUD6A, POTEC, KLRG1, C4BPB, PATE2, DHRSX, PSMD12,
KLF8, LAMP3, RPL3L, RP11-342L8.2, LAT, TMSB15A, FCRL5, SLFN12L, CSF3R, OR1E2, TFG, SPP2, CWF19L2, OLA1P3, ANXA13, EEF1A1P27, ACTR3C, SECISBP2, ZNF548, KNL1, DENND2C, XKR9, C2orf15, SMIM22, MCOLN2,
H2BC18, NSUN6, CCAR1, DPH6, MTCYBP19, WHAMMP3, RP11-348A7.1, TRA2B, IZUMO2, PAFAH2, ZCCHC4, ZNF506, ADGRD2, CBLB, FAAP24, OR4A14P, VWA5B1, GLB1L3, NIBAN3, ATP6V0A2, RFWD3, RP11-409K15.1, RP11-467J12.4, ANKRD20A11P, MTCO1P25,
EI24P2, UGT1A10, C16orf54, PTBP2, VEZT, TOGARAM2, NECTIN4, OR11A1, NUP54, LILRA6, ADIPOQ, LINC02898, ISCA2, ETNK1, SPATA2P1, DISP3, ZNF675, CTB-152G17.4, LDHC, OR8B5P, AC092933.4, ZNF70, A1CF, TSPAN10, KCNK6,
CCDC169, TPRXL, LSM8, LAX1, AC009784.4, RP11-224P11.1, RP11-200A13.3, RP11-484M3.5, AC016712.1, COX7B2, NPAP1P2, RP11-111F5.1, RP4-562D20.2, FCF1P9, TRAJ37, RP11-438F14.10, MTND2P22, RP13-483F6.2, OR2AD1P, RBMY2CP, RBMY2DP, RP11-164O23.5, CTD-2593A12.3, RBMY2AP, TRAJ9,
RP11-89A16.1, RP6-14C6.3, ZNF519P2, CTB-56J15.1, CTD-2230M5.1, TRAJ20, AC091069.1, RP11-157E21.3, RP1-197J16.2, TRAJ34, RP11-492L8.1, RP11-428F18.2, ZNF669, MTND4LP26, TRAJ18, PRRC2CP1, B4GALNT2P1, RP4-813F11.3, GS1-388B5.8, YPEL5P1, RP11-94P11.3, COX6CP18, TRAJ22, RP11-12D5.6, RPS29P28,
DASS-397D15.4, RP11-268G12.2, MTND1P31, MANSC1, PGBD4P6, RP11-134N8.2, RP1-197O17.3, ZNF736P8Y, AC090955.5, SEPTIN14P24, OPN1MW2, RP11-524L6.3, CRYGGP, RP1-169P22.2, HMGB3P16, TRAJ21, RP5-837O21.8, RP11-467N20.6, TRDJ1, DNAJC19P3, CTC-394G3.2, TRAJ12, RP11-192B18.1, RP11-378N18.1, TRIM60P10Y,
GS1-345D13.1, RP11-313I2.8, CTHRC1P1, WBP1LP12, RP11-700E23.3, RP11-221H10.1, RP11-632K21.6, RP11-390C19.1, RP11-324E6.4, RP11-196I18.2, RP11-75A5.1, RP11-552E4.4, GS1-466O4.2, RP11-944L7.6, RP11-790I12.4, MTND1P7, MTND3P20, RP11-428G5.4, HSFY7P, HSFY8P, RP11-529O20.2, CTC-788C1.2, RP11-73B2.3, RPS28P8, RPL7AP13,
ELOCP24, RP11-380N8.6, IGHJ3P, RFPL4AP5, CST2P1, IGLJ1, CYP3A137P, RP13-34L8.8, IGKV2-36, RP4-655L22.5, RP11-651H2.1, CTA-21C21.1, RP11-183E24.1, AC009161.1, RP11-341G2.3, RP6-166C19.17, RP6-166C19.20, ZYXP1, RP11-366N18.5, MTND2P3, MTND4LP31, TRBJ2-1, RP11-485B17.3, RP13-324D24.1, VN1R74P,
MTND1P1, RP11-790L1.3, RFPL4AP7, GU182360.3, RPS28P1, RP11-303G3.10, AC078974.2, KRTAP9-10P, CT47A6, RP11-56L13.6, RP11-736K12.1, RP11-453N3.7, RP5-1021I20.7, MTND5P41, CTD-2267G17.2, RP11-586K12.7, AC018902.1, RP11-434J24.3, RP11-133L14.2, AC005042.1, AC006499.9, AC008622.1, AC010518.2, AC011380.1, AC012363.1
